GO term: RNA folding chaperone
Species: Sus scrofa
Database: Gene Ontology annotations
Description: Binding to an RNA or an RNA-containing complex to assist the folding process.
Identifier: GO:0140691
Parent terms: is a molecular_function
Aspect: molecular function
Evidence codes: IBA biological aspect of ancestor; IEA electronic annotation

Genes annotated directly (5):
- ERAL1 (Era like 12S mitochondrial rRNA chaperone 1): enables, IEA
- IMP4 (IMP U3 small nucleolar ribonucleoprotein 4): enables, IBA
- LOC100626988 (nitric oxide-associated protein 1): enables, IBA; IEA
- PASK (PAS domain containing serine/threonine kinase): enables, IEA
- WRAP53 (WD repeat containing antisense to TP53): enables, IEA
